Gene list: cellular response to heat (GO:0034605)
Species: Saccharomyces cerevisiae
Database: YeastEnrichr library GO Biological Process 2018
Set type: genes annotated to a Gene Ontology biological process

Genes (66):
AHA1, AIM25, ASM4, BUR6, CPR7, CUR1, DDR2, DEP1, ECM10, FLO1, HCH1, HMS2, HOG1, HSC82, HSF1, HSP104, HSP12, HSP26, HSP78, KAR2, LHS1, MCK1, MGA1, MRK1, MSN1,
MSN2, MSN4, NCB2, NMA111, NUP100, NUP120, NUP133, NUP188, NUP2, NUP42, NUP60, NUP84, PBS2, RIM11, RIM15, RPB4, SAP30, SDS3, SFL1, SHO1, SIN3, SKN7, SSA1, SSA2, SSA3,
SSA4, SSB1, SSB2, SSC1, SSQ1, SSZ1, STE20, STE50, SWI4, SWI6, TOR1, TTI2, UBC4, UBC5, YAK1, YGK3
